KCNIP3
Homo sapiens, miEAA, miRTarBase mature

microRNAs (32):
hsa-miR-4710, hsa-miR-3937, hsa-miR-4766-3p, hsa-miR-6081, hsa-miR-4703-5p, hsa-miR-6868-3p, hsa-miR-1237-3p, hsa-miR-6867-5p, hsa-miR-7974, hsa-miR-450b-5p, hsa-miR-5699-5p, hsa-miR-4701-3p, hsa-miR-3908, hsa-miR-6776-5p, hsa-miR-1262, hsa-miR-874-5p, hsa-miR-6861-5p, hsa-miR-4687-3p, hsa-miR-5008-5p, hsa-miR-3680-3p, hsa-miR-26b-3p, hsa-miR-507, hsa-miR-557, hsa-miR-6736-5p, hsa-miR-3942-5p,
hsa-miR-1248, hsa-miR-6089, hsa-miR-574-5p, hsa-miR-129-5p, hsa-miR-4314, hsa-miR-889-5p, hsa-miR-4316
